# Crouzon syndrome

Organism: Rattus norvegicus
Source: Alliance of Genome Resources disease annotations
Evidence codes: IEA electronic annotation

A craniosynostosis that involves premature fusion of certain skull bones. This early fusion prevents the skull from growing normally and affects the shape of the head and face. The disease is associated with mutations in the FGFR2 gene.

Associated genes (2):
- Eftud2 (elongation factor Tu GTP binding domain containing 2): implicated via orthology, IEA based on EFTUD2 (Hsa)
- Fgfr2 (fibroblast growth factor receptor 2): implicated via orthology, IEA based on FGFR2 (Hsa), Fgfr2 (Mmu)

Further genes annotated to more specific terms (37):
Blk Dhodh Ednra Fgfr3 Fgr Foxi3 Frk Fyn Gja1 Hck Lck Lyn Myh13 Myh15 Myh3 Myh4 Myh6 Myh7 Myh7b Polr1a Polr1b Polr1c Polr1d Ptk6 Rps28
Rps28-ps3 Rps28-ps4 Rps28-ps5 Sf3b2 Sf3b4 Specc1l Src Tcof1 Tsr2 Yes1 Zic3 Zswim6

Identifier: DOID:2339
Synonyms: CFD1; craniofacial dysarthroses; Craniofacial Dysarthrosis; craniofacial dysostoses; Craniofacial Dysostosis; Craniofacial Dysostosis Syndrome
Parent terms: is a craniosynostosis
Child terms with annotated genes: autosomal recessive craniometaphyseal dysplasia (1); Crouzon syndrome-acanthosis nigricans syndrome (1); Freeman-Sheldon syndrome (7); oblique facial clefting 1 (1); Mandibulofacial Dysostosis (28)
